GO term: FHF complex
Organism: Gallus gallus
Source: Gene Ontology annotations
Aspect: cellular component
Evidence codes: IBA biological aspect of ancestor; IEA electronic annotation; ISS sequence or structural similarity
A protein complex that is composed of AKTIP/FTS, FAM160A2/p107FHIP, and one or more members of the Hook family of proteins, HOOK1, HOOK2, and HOOK3. The complex is thought to promote vesicle trafficking and/or fusion, and associates with the homotypic vesicular sorting complex (the HOPS complex).
Identifier: GO:0070695
Parent terms: is a protein-containing complex; part of cytoplasm

Genes annotated directly (4):
- AKTIP (AKT interacting protein): part of, IEA; ISS
- FHIP1B (FHF complex subunit HOOK interacting protein 1B): part of, IBA; IEA
- HOOK3 (hook microtubule tethering protein 3): part of, IEA
- HOOK1 (hook microtubule tethering protein 1): part of, IEA; ISS
